# mitochondrial DNA catabolic process

Organism: Sus scrofa
Source: Gene Ontology annotations
Aspect: biological process
Evidence codes: IEA electronic annotation

The chemical reactions and pathways resulting in the breakdown of mitochondrial DNA.

Genes annotated directly (1):
- ENDOG (endonuclease G): involved in, IEA

Identifier: GO:0032043
Synonyms: mitochondrial DNA breakdown; mitochondrial DNA catabolism; mitochondrial DNA degradation; mtDNA breakdown; mtDNA catabolic process; mtDNA catabolism
Parent terms: is a DNA catabolic process; is a mitochondrial DNA metabolic process
